# extracellular exosome (GO:0070062) (part 1 of 2)

Organism: Homo sapiens
Source: miEAA, GO Annotations indirect mature

microRNAs (2523):
hsa-miR-516b-5p, hsa-miR-3145-3p, hsa-miR-4664-3p, hsa-miR-8082, hsa-miR-3143, hsa-miR-7110-5p, hsa-miR-3650, hsa-miR-1285-3p, hsa-miR-3927-5p, hsa-miR-1255b-2-3p, hsa-miR-5681a, hsa-miR-548b-5p, hsa-miR-5705, hsa-miR-137-3p, hsa-miR-876-5p, hsa-miR-516b-3p, hsa-miR-4307, hsa-miR-6833-5p, hsa-miR-3689c, hsa-miR-4705, hsa-miR-1304-5p, hsa-miR-552-3p, hsa-miR-31-3p, hsa-miR-6880-5p, hsa-miR-6504-3p,
hsa-miR-6781-5p, hsa-miR-4653-3p, hsa-miR-548t-3p, hsa-miR-548as-5p, hsa-miR-513c-3p, hsa-miR-3665, hsa-miR-4642, hsa-miR-383-5p, hsa-miR-7702, hsa-miR-4697-5p, hsa-miR-4433b-3p, hsa-miR-550a-3p, hsa-miR-126-3p, hsa-miR-1264, hsa-miR-598-3p, hsa-miR-4777-3p, hsa-miR-6870-3p, hsa-miR-892b, hsa-miR-367-5p, hsa-miR-26b-5p, hsa-miR-489-3p, hsa-miR-551b-5p, hsa-miR-3064-5p, hsa-miR-4777-5p, hsa-miR-6864-5p,
hsa-miR-5006-5p, hsa-miR-29b-3p, hsa-miR-6746-5p, hsa-miR-663a, hsa-miR-184, hsa-miR-6716-3p, hsa-miR-574-5p, hsa-miR-6769a-3p, hsa-miR-181a-2-3p, hsa-miR-5197-5p, hsa-miR-6818-3p, hsa-miR-5009-3p, hsa-miR-193a-3p, hsa-miR-616-3p, hsa-miR-3153, hsa-miR-548g-3p, hsa-miR-4521, hsa-miR-3163, hsa-miR-608, hsa-miR-6787-5p, hsa-miR-4467, hsa-miR-498-5p, hsa-miR-4273, hsa-miR-1243, hsa-miR-6894-5p,
hsa-miR-548ba, hsa-miR-6804-3p, hsa-miR-3165, hsa-let-7a-2-3p, hsa-miR-410-3p, hsa-miR-5690, hsa-miR-4730, hsa-miR-1273h-5p, hsa-miR-7158-3p, hsa-miR-5590-5p, hsa-miR-30d-3p, hsa-miR-520e-3p, hsa-miR-4706, hsa-miR-181c-3p, hsa-miR-4666a-5p, hsa-miR-6876-3p, hsa-miR-3685, hsa-miR-4486, hsa-miR-539-5p, hsa-miR-4654, hsa-miR-6752-5p, hsa-miR-5581-5p, hsa-miR-5003-5p, hsa-miR-1276, hsa-miR-1298-3p,
hsa-miR-6768-5p, hsa-miR-4684-3p, hsa-miR-545-3p, hsa-miR-5187-5p, hsa-miR-3613-3p, hsa-miR-2116-3p, hsa-miR-876-3p, hsa-miR-6721-5p, hsa-miR-302a-5p, hsa-miR-3181, hsa-miR-3652, hsa-miR-3168, hsa-miR-877-3p, hsa-miR-1178-3p, hsa-miR-6085, hsa-miR-522-5p, hsa-miR-6500-3p, hsa-miR-651-3p, hsa-miR-185-3p, hsa-miR-6869-3p, hsa-miR-5692a, hsa-miR-6859-5p, hsa-miR-518c-5p, hsa-miR-4433a-5p, hsa-miR-6735-3p,
hsa-miR-148a-5p, hsa-miR-561-5p, hsa-miR-6499-5p, hsa-miR-4733-3p, hsa-let-7e-5p, hsa-miR-500b-5p, hsa-miR-3913-5p, hsa-miR-4704-5p, hsa-miR-3120-5p, hsa-miR-6826-5p, hsa-miR-2053, hsa-miR-711, hsa-miR-3928-3p, hsa-miR-3660, hsa-miR-3657, hsa-miR-18a-5p, hsa-miR-5196-5p, hsa-miR-4707-5p, hsa-miR-3123, hsa-miR-496, hsa-miR-4290, hsa-miR-8068, hsa-miR-7107-3p, hsa-miR-8054, hsa-miR-3916,
hsa-miR-1470, hsa-miR-4477a, hsa-miR-4252, hsa-miR-4445-3p, hsa-miR-483-3p, hsa-miR-623, hsa-miR-3194-3p, hsa-miR-3197, hsa-miR-3064-3p, hsa-miR-6847-3p, hsa-miR-4538, hsa-miR-4297, hsa-miR-509-5p, hsa-miR-548ar-3p, hsa-miR-6773-3p, hsa-miR-4795-3p, hsa-miR-6128, hsa-miR-596, hsa-miR-5094, hsa-miR-196b-5p, hsa-miR-4680-3p, hsa-miR-181a-5p, hsa-miR-24-2-5p, hsa-miR-6777-3p, hsa-miR-23c,
hsa-miR-518e-5p, hsa-miR-365b-5p, hsa-miR-1468-5p, hsa-miR-518b, hsa-miR-6853-5p, hsa-miR-641, hsa-miR-580-3p, hsa-miR-525-3p, hsa-miR-7111-3p, hsa-miR-424-5p, hsa-miR-6741-3p, hsa-miR-4778-3p, hsa-miR-664a-5p, hsa-miR-553, hsa-miR-3925-5p, hsa-miR-5680, hsa-miR-548c-3p, hsa-miR-6849-5p, hsa-miR-515-3p, hsa-miR-22-5p, hsa-miR-92b-3p, hsa-miR-4718, hsa-miR-4770, hsa-miR-8067, hsa-miR-4692,
hsa-miR-6510-5p, hsa-miR-4750-3p, hsa-miR-1292-3p, hsa-miR-6850-3p, hsa-miR-549a-3p, hsa-miR-579-3p, hsa-miR-6834-5p, hsa-miR-4636, hsa-miR-3622b-3p, hsa-miR-6797-5p, hsa-miR-671-5p, hsa-miR-320a-3p, hsa-miR-642a-3p, hsa-miR-1224-5p, hsa-miR-4646-3p, hsa-miR-4722-3p, hsa-miR-548ap-3p, hsa-miR-4670-3p, hsa-miR-501-3p, hsa-miR-767-5p, hsa-miR-6728-5p, hsa-miR-6844, hsa-miR-548ap-5p, hsa-miR-6862-5p, hsa-miR-3119,
hsa-miR-3128, hsa-miR-4436b-5p, hsa-miR-3935, hsa-miR-6805-5p, hsa-miR-502-3p, hsa-miR-519c-3p, hsa-miR-3688-3p, hsa-miR-6799-5p, hsa-miR-519b-3p, hsa-miR-7843-3p, hsa-miR-4769-5p, hsa-miR-365b-3p, hsa-miR-5189-3p, hsa-miR-4772-3p, hsa-miR-4639-3p, hsa-miR-4523, hsa-miR-4530, hsa-miR-515-5p, hsa-miR-523-5p, hsa-miR-8485, hsa-miR-4747-3p, hsa-miR-4432, hsa-miR-520g-5p, hsa-miR-519e-3p, hsa-miR-6799-3p,
hsa-miR-6803-3p, hsa-miR-1343-5p, hsa-miR-1263, hsa-miR-3199, hsa-miR-4254, hsa-miR-4457, hsa-miR-6875-5p, hsa-miR-4747-5p, hsa-miR-5587-5p, hsa-miR-4766-5p, hsa-miR-6871-3p, hsa-miR-3121-3p, hsa-miR-1908-5p, hsa-miR-503-5p, hsa-miR-4452, hsa-miR-888-3p, hsa-miR-4725-3p, hsa-miR-2276-5p, hsa-miR-1252-5p, hsa-miR-4672, hsa-let-7b-3p, hsa-miR-5197-3p, hsa-miR-6883-5p, hsa-miR-4791, hsa-miR-558,
hsa-miR-4787-5p, hsa-miR-517-5p, hsa-miR-1291, hsa-miR-625-3p, hsa-miR-4675, hsa-miR-5003-3p, hsa-miR-7-2-3p, hsa-miR-539-3p, hsa-miR-6757-3p, hsa-miR-4667-3p, hsa-miR-2278, hsa-miR-6807-5p, hsa-miR-3918, hsa-miR-6731-3p, hsa-miR-6757-5p, hsa-miR-4804-3p, hsa-miR-190b-5p, hsa-miR-6830-5p, hsa-miR-3943, hsa-miR-939-3p, hsa-miR-548j-5p, hsa-miR-650, hsa-miR-3192-3p, hsa-miR-6747-5p, hsa-miR-3667-3p,
hsa-miR-7851-3p, hsa-miR-4298, hsa-miR-4464, hsa-miR-7-5p, hsa-miR-296-3p, hsa-miR-4666b, hsa-miR-374c-3p, hsa-miR-1262, hsa-miR-676-5p, hsa-miR-6886-3p, hsa-miR-6817-5p, hsa-miR-513b-3p, hsa-miR-593-5p, hsa-miR-505-3p, hsa-miR-656-3p, hsa-miR-514b-5p, hsa-miR-1304-3p, hsa-miR-140-3p, hsa-miR-1193, hsa-miR-6774-5p, hsa-miR-4662a-5p, hsa-miR-6820-3p, hsa-miR-378g, hsa-miR-541-3p, hsa-miR-2355-5p,
hsa-miR-4280, hsa-miR-1285-5p, hsa-miR-4760-3p, hsa-let-7f-1-3p, hsa-miR-1180-5p, hsa-miR-329-3p, hsa-miR-494-5p, hsa-miR-4744, hsa-miR-3681-5p, hsa-miR-3189-5p, hsa-miR-4268, hsa-miR-8063, hsa-miR-6785-5p, hsa-miR-1539, hsa-miR-378b, hsa-miR-4797-3p, hsa-miR-135b-5p, hsa-miR-769-5p, hsa-miR-100-3p, hsa-miR-7152-3p, hsa-miR-6854-3p, hsa-miR-505-5p, hsa-miR-6819-3p, hsa-miR-6813-3p, hsa-miR-1292-5p,
hsa-miR-6737-5p, hsa-miR-3689d, hsa-miR-495-3p, hsa-miR-1268b, hsa-miR-6867-5p, hsa-miR-132-3p, hsa-miR-301a-3p, hsa-miR-4251, hsa-miR-6836-3p, hsa-miR-3065-5p, hsa-miR-1279, hsa-miR-210-3p, hsa-miR-6845-5p, hsa-miR-3605-5p, hsa-miR-6743-5p, hsa-miR-770-5p, hsa-miR-4799-3p, hsa-miR-619-3p, hsa-miR-1910-5p, hsa-miR-301b-5p, hsa-miR-190a-5p, hsa-miR-8070, hsa-miR-4274, hsa-miR-376a-2-5p, hsa-miR-219a-5p,
hsa-miR-548e-3p, hsa-miR-4695-5p, hsa-miR-7850-5p, hsa-miR-7161-5p, hsa-miR-382-5p, hsa-miR-638, hsa-miR-328-5p, hsa-miR-4700-5p, hsa-miR-301b-3p, hsa-miR-33a-5p, hsa-miR-3690, hsa-miR-7111-5p, hsa-miR-3144-5p, hsa-miR-4804-5p, hsa-miR-5682, hsa-miR-6783-5p, hsa-miR-5699-3p, hsa-miR-4529-5p, hsa-miR-4435, hsa-miR-142-3p, hsa-miR-212-3p, hsa-miR-3944-5p, hsa-miR-147b-3p, hsa-miR-223-5p, hsa-miR-508-3p,
hsa-miR-5092, hsa-miR-4753-3p, hsa-miR-621, hsa-miR-384, hsa-miR-4656, hsa-miR-3909, hsa-miR-6885-5p, hsa-miR-6836-5p, hsa-miR-484, hsa-miR-7159-3p, hsa-miR-4766-3p, hsa-miR-331-3p, hsa-miR-1183, hsa-miR-3620-3p, hsa-miR-105-5p, hsa-miR-4742-5p, hsa-miR-146a-3p, hsa-miR-548d-5p, hsa-miR-3689a-5p, hsa-miR-6771-3p, hsa-miR-4752, hsa-miR-6893-3p, hsa-miR-152-5p, hsa-miR-3118, hsa-miR-6772-3p,
hsa-miR-409-3p, hsa-miR-200a-5p, hsa-miR-7975, hsa-miR-513a-3p, hsa-miR-2467-3p, hsa-miR-548e-5p, hsa-miR-374a-3p, hsa-miR-148b-3p, hsa-miR-1247-5p, hsa-miR-4287, hsa-miR-4701-5p, hsa-miR-155-5p, hsa-miR-5683, hsa-miR-1179, hsa-miR-4320, hsa-miR-99a-3p, hsa-miR-149-5p, hsa-miR-6854-5p, hsa-miR-1301-3p, hsa-miR-4423-5p, hsa-miR-5093, hsa-miR-4690-3p, hsa-miR-450a-1-3p, hsa-miR-491-3p, hsa-miR-5695,
hsa-miR-542-5p, hsa-miR-4659a-5p, hsa-miR-3171, hsa-miR-4726-3p, hsa-miR-19b-1-5p, hsa-miR-4445-5p, hsa-miR-4450, hsa-miR-4793-5p, hsa-miR-4771, hsa-miR-1260a, hsa-miR-377-5p, hsa-miR-3973, hsa-miR-22-3p, hsa-miR-3975, hsa-miR-454-3p, hsa-miR-6856-3p, hsa-miR-4659b-3p, hsa-miR-548au-5p, hsa-miR-208b-5p, hsa-miR-187-3p, hsa-miR-195-5p, hsa-miR-6867-3p, hsa-miR-4494, hsa-miR-6755-3p, hsa-miR-4799-5p,
hsa-miR-3910, hsa-miR-7978, hsa-miR-1343-3p, hsa-miR-3200-5p, hsa-miR-4266, hsa-miR-6865-5p, hsa-miR-450a-5p, hsa-miR-4700-3p, hsa-miR-646, hsa-miR-584-3p, hsa-miR-23b-5p, hsa-miR-765, hsa-miR-936, hsa-miR-6811-5p, hsa-miR-4428, hsa-miR-6883-3p, hsa-miR-6848-5p, hsa-miR-7150, hsa-miR-6715b-3p, hsa-miR-6892-5p, hsa-miR-331-5p, hsa-miR-4533, hsa-miR-3615, hsa-miR-6856-5p, hsa-miR-3714,
hsa-miR-1248, hsa-miR-548bb-5p, hsa-miR-4537, hsa-miR-548o-3p, hsa-miR-1288-3p, hsa-miR-6800-5p, hsa-miR-323b-3p, hsa-miR-339-3p, hsa-miR-6730-3p, hsa-miR-325, hsa-miR-4304, hsa-miR-660-3p, hsa-miR-381-3p, hsa-miR-4434, hsa-miR-3680-5p, hsa-miR-429, hsa-miR-3622a-3p, hsa-miR-6818-5p, hsa-miR-8076, hsa-miR-181c-5p, hsa-let-7f-2-3p, hsa-miR-7152-5p, hsa-miR-3914, hsa-miR-511-5p, hsa-miR-6820-5p,
hsa-miR-944, hsa-miR-4289, hsa-miR-33b-5p, hsa-miR-1227-3p, hsa-miR-5685, hsa-miR-466, hsa-miR-593-3p, hsa-miR-219b-5p, hsa-miR-520c-3p, hsa-miR-5586-5p, hsa-miR-550b-3p, hsa-miR-5703, hsa-miR-939-5p, hsa-miR-302a-3p, hsa-miR-4683, hsa-miR-346, hsa-miR-124-3p, hsa-miR-492, hsa-miR-548n, hsa-miR-150-3p, hsa-miR-7855-5p, hsa-miR-4647, hsa-let-7f-5p, hsa-miR-5579-5p, hsa-miR-362-3p,
hsa-miR-16-1-3p, hsa-miR-4637, hsa-miR-6736-5p, hsa-miR-3201, hsa-miR-146b-3p, hsa-miR-4721, hsa-miR-3190-3p, hsa-miR-8071, hsa-miR-298, hsa-miR-6838-3p, hsa-miR-194-3p, hsa-miR-17-3p, hsa-miR-4774-5p, hsa-miR-664b-5p, hsa-miR-6763-3p, hsa-miR-519e-5p, hsa-miR-877-5p, hsa-miR-6851-3p, hsa-miR-6727-5p, hsa-miR-562, hsa-miR-7856-5p, hsa-miR-8062, hsa-miR-6806-5p, hsa-miR-4709-3p, hsa-miR-5190,
hsa-miR-93-5p, hsa-miR-6853-3p, hsa-miR-3691-5p, hsa-miR-6832-3p, hsa-miR-6800-3p, hsa-miR-30b-3p, hsa-miR-3924, hsa-miR-6884-5p, hsa-miR-4449, hsa-miR-145-3p, hsa-miR-3136-5p, hsa-miR-4512, hsa-miR-20a-3p, hsa-miR-548f-3p, hsa-miR-6891-5p, hsa-miR-5088-5p, hsa-miR-6775-3p, hsa-miR-4484, hsa-miR-4312, hsa-miR-7109-5p, hsa-miR-6821-5p, hsa-miR-6852-3p, hsa-miR-34c-3p, hsa-miR-548az-3p, hsa-miR-451b,
hsa-miR-618, hsa-miR-6885-3p, hsa-miR-338-3p, hsa-miR-4800-5p, hsa-miR-519b-5p, hsa-miR-4633-3p, hsa-miR-3191-3p, hsa-miR-4319, hsa-miR-1825, hsa-miR-134-5p, hsa-miR-18b-5p, hsa-miR-4300, hsa-miR-5571-5p, hsa-miR-302c-5p, hsa-miR-588, hsa-miR-6874-5p, hsa-miR-18b-3p, hsa-miR-4294, hsa-miR-5572, hsa-miR-3976, hsa-miR-30c-5p, hsa-miR-8089, hsa-miR-513c-5p, hsa-let-7i-3p, hsa-miR-1283,
hsa-miR-4257, hsa-miR-6817-3p, hsa-miR-4506, hsa-miR-4502, hsa-miR-6779-3p, hsa-miR-1294, hsa-miR-431-3p, hsa-miR-4743-5p, hsa-miR-6876-5p, hsa-miR-5196-3p, hsa-miR-6871-5p, hsa-miR-449b-5p, hsa-miR-122b-3p, hsa-miR-148a-3p, hsa-miR-655-5p, hsa-miR-4310, hsa-miR-509-3p, hsa-miR-5186, hsa-miR-19a-3p, hsa-miR-548z, hsa-miR-6512-5p, hsa-miR-24-3p, hsa-miR-4422, hsa-miR-128-2-5p, hsa-miR-4710,
hsa-miR-4329, hsa-miR-5583-3p, hsa-miR-5739, hsa-miR-4424, hsa-miR-6879-3p, hsa-miR-20a-5p, hsa-miR-1293, hsa-miR-103a-3p, hsa-miR-4330, hsa-miR-6827-3p, hsa-miR-4668-5p, hsa-miR-3129-5p, hsa-miR-1251-3p, hsa-miR-3177-3p, hsa-miR-4511, hsa-miR-152-3p, hsa-miR-5004-3p, hsa-miR-3613-5p, hsa-miR-552-5p, hsa-miR-3689f, hsa-miR-5189-5p, hsa-miR-4460, hsa-miR-4465, hsa-miR-2355-3p, hsa-miR-4735-3p,
hsa-miR-30c-2-3p, hsa-miR-548f-5p, hsa-miR-6877-3p, hsa-miR-3921, hsa-miR-6801-5p, hsa-miR-4698, hsa-miR-518a-5p, hsa-miR-6878-3p, hsa-miR-3155a, hsa-miR-4733-5p, hsa-miR-449c-5p, hsa-miR-4678, hsa-miR-4714-5p, hsa-miR-323b-5p, hsa-miR-3605-3p, hsa-miR-924, hsa-miR-422a, hsa-miR-548aj-5p, hsa-miR-889-3p, hsa-miR-6829-5p, hsa-miR-4773, hsa-miR-26a-5p, hsa-miR-1295b-3p, hsa-miR-4699-3p, hsa-miR-4713-5p,
hsa-miR-4726-5p, hsa-miR-892c-3p, hsa-miR-6501-3p, hsa-miR-101-3p, hsa-miR-6774-3p, hsa-miR-1200, hsa-miR-6724-5p, hsa-miR-3157-5p, hsa-miR-6502-3p, hsa-miR-3668, hsa-miR-196a-3p, hsa-miR-1272, hsa-miR-708-3p, hsa-miR-4253, hsa-miR-299-5p, hsa-miR-431-5p, hsa-miR-4787-3p, hsa-miR-6771-5p, hsa-miR-381-5p, hsa-miR-764, hsa-miR-1199-3p, hsa-miR-20b-5p, hsa-miR-3185, hsa-miR-1261, hsa-miR-3167,
hsa-miR-210-5p, hsa-miR-6762-5p, hsa-miR-4455, hsa-miR-4507, hsa-miR-3655, hsa-miR-7112-3p, hsa-miR-2116-5p, hsa-miR-3689a-3p, hsa-miR-3663-5p, hsa-miR-1270, hsa-miR-1252-3p, hsa-miR-6719-3p, hsa-miR-370-3p, hsa-miR-4518, hsa-miR-548aj-3p, hsa-miR-600, hsa-miR-6134, hsa-miR-122-3p, hsa-miR-513b-5p, hsa-miR-6852-5p, hsa-miR-1277-3p, hsa-miR-526b-3p, hsa-miR-6772-5p, hsa-miR-129-5p, hsa-miR-628-3p,
hsa-miR-1244, hsa-miR-203b-3p, hsa-miR-4676-5p, hsa-miR-885-5p, hsa-miR-4763-5p, hsa-miR-15b-5p, hsa-miR-548al, hsa-miR-3169, hsa-miR-1911-5p, hsa-miR-3155b, hsa-miR-34c-5p, hsa-miR-133a-5p, hsa-miR-379-5p, hsa-miR-302e, hsa-miR-200c-5p, hsa-miR-452-3p, hsa-miR-3142, hsa-miR-555, hsa-miR-211-5p, hsa-miR-4482-5p, hsa-miR-4322, hsa-miR-6076, hsa-miR-744-5p, hsa-miR-4522, hsa-miR-216b-5p,
hsa-miR-6831-3p, hsa-miR-6822-3p, hsa-miR-7977, hsa-miR-144-5p, hsa-miR-4798-5p, hsa-miR-5195-3p, hsa-miR-7155-3p, hsa-miR-3202, hsa-miR-1914-5p, hsa-miR-1913, hsa-miR-378h, hsa-let-7g-3p, hsa-miR-4477b, hsa-miR-6510-3p, hsa-miR-4778-5p, hsa-miR-181b-3p, hsa-miR-125b-2-3p, hsa-miR-6837-3p, hsa-miR-9500, hsa-miR-605-3p, hsa-miR-15a-5p, hsa-miR-585-3p, hsa-miR-8073, hsa-miR-369-3p, hsa-miR-4748,
hsa-miR-6764-3p, hsa-miR-107, hsa-miR-653-3p, hsa-miR-4308, hsa-miR-1278, hsa-miR-6127, hsa-miR-6805-3p, hsa-miR-449c-3p, hsa-miR-4468, hsa-miR-4701-3p, hsa-miR-4444, hsa-miR-7108-3p, hsa-miR-4802-3p, hsa-miR-676-3p, hsa-miR-500b-3p, hsa-miR-4259, hsa-miR-4443, hsa-miR-5187-3p, hsa-miR-6784-5p, hsa-miR-6808-5p, hsa-miR-222-3p, hsa-miR-4786-3p, hsa-miR-5006-3p, hsa-miR-4517, hsa-miR-5007-3p,
hsa-miR-373-3p, hsa-miR-652-3p, hsa-miR-7112-5p, hsa-miR-4479, hsa-miR-4761-5p, hsa-miR-342-5p, hsa-miR-4528, hsa-miR-3139, hsa-miR-335-5p, hsa-miR-1180-3p, hsa-miR-378e, hsa-miR-4272, hsa-miR-591, hsa-miR-1273c, hsa-miR-4536-5p, hsa-miR-4439, hsa-miR-4302, hsa-miR-411-5p, hsa-miR-1245b-5p, hsa-miR-4508, hsa-miR-629-5p, hsa-miR-3130-5p, hsa-miR-6748-3p, hsa-miR-759, hsa-miR-154-3p,
hsa-miR-425-5p, hsa-miR-4327, hsa-miR-557, hsa-miR-3940-5p, hsa-miR-6832-5p, hsa-miR-6740-5p, hsa-miR-1253, hsa-miR-3713, hsa-miR-4796-5p, hsa-miR-127-5p, hsa-miR-6816-3p, hsa-miR-4769-3p, hsa-miR-323a-3p, hsa-miR-6769b-3p, hsa-miR-4641, hsa-miR-6126, hsa-miR-2110, hsa-miR-6802-3p, hsa-miR-6889-5p, hsa-miR-3158-3p, hsa-miR-6894-3p, hsa-miR-573, hsa-miR-1287-5p, hsa-miR-4709-5p, hsa-miR-4690-5p,
hsa-miR-29b-2-5p, hsa-miR-3609, hsa-miR-6759-5p, hsa-miR-6881-5p, hsa-miR-3126-3p, hsa-miR-6823-3p, hsa-miR-452-5p, hsa-miR-572, hsa-miR-3677-5p, hsa-miR-5008-3p, hsa-miR-510-3p, hsa-miR-3922-5p, hsa-miR-548a-5p, hsa-miR-6812-5p, hsa-miR-5588-5p, hsa-miR-1178-5p, hsa-miR-3908, hsa-miR-4784, hsa-miR-2276-3p, hsa-miR-6501-5p, hsa-miR-3529-5p, hsa-miR-744-3p, hsa-miR-488-5p, hsa-miR-4660, hsa-miR-576-5p,
hsa-miR-145-5p, hsa-miR-6754-3p, hsa-miR-6813-5p, hsa-miR-1185-1-3p, hsa-miR-548s, hsa-miR-485-3p, hsa-miR-6843-3p, hsa-miR-376a-5p, hsa-miR-1-5p, hsa-miR-4535, hsa-miR-4510, hsa-miR-3117-3p, hsa-miR-214-3p, hsa-miR-3122, hsa-miR-6133, hsa-miR-30a-3p, hsa-miR-3183, hsa-miR-4539, hsa-miR-377-3p, hsa-miR-1225-3p, hsa-miR-4783-5p, hsa-miR-4485-5p, hsa-miR-1911-3p, hsa-miR-6751-3p, hsa-miR-4420,
hsa-miR-5008-5p, hsa-miR-580-5p, hsa-miR-487b-5p, hsa-miR-4679, hsa-miR-3689b-5p, hsa-miR-3137, hsa-miR-4288, hsa-miR-5706, hsa-miR-3936, hsa-miR-371b-5p, hsa-miR-518f-5p, hsa-miR-4271, hsa-miR-648, hsa-miR-432-3p, hsa-miR-4269, hsa-miR-548b-3p, hsa-miR-762, hsa-miR-4648, hsa-miR-4767, hsa-miR-644a, hsa-miR-4662b, hsa-miR-1233-5p, hsa-miR-6793-3p, hsa-miR-543, hsa-miR-4264,
hsa-miR-6514-3p, hsa-miR-147a, hsa-miR-891a-5p, hsa-miR-139-5p, hsa-miR-412-3p, hsa-miR-3151-5p, hsa-miR-3124-5p, hsa-miR-4715-3p, hsa-miR-4725-5p, hsa-miR-27a-3p, hsa-miR-4316, hsa-miR-375-3p, hsa-miR-664b-3p, hsa-miR-582-3p, hsa-miR-208a-3p, hsa-miR-520f-3p, hsa-miR-4309, hsa-miR-548w, hsa-miR-374c-5p, hsa-miR-3196, hsa-miR-4466, hsa-miR-214-5p, hsa-miR-4655-3p, hsa-miR-133a-3p, hsa-miR-1228-3p,
hsa-miR-6735-5p, hsa-miR-6738-5p, hsa-miR-21-3p, hsa-miR-1537-5p, hsa-miR-4267, hsa-miR-2052, hsa-miR-590-3p, hsa-miR-1298-5p, hsa-miR-5704, hsa-miR-4704-3p, hsa-miR-378a-3p, hsa-miR-423-5p, hsa-miR-29c-3p, hsa-miR-499a-3p, hsa-miR-144-3p, hsa-miR-511-3p, hsa-miR-490-3p, hsa-miR-4749-3p, hsa-miR-6500-5p, hsa-miR-6802-5p, hsa-miR-4684-5p, hsa-miR-143-5p, hsa-miR-6717-5p, hsa-miR-5697, hsa-miR-7107-5p,
hsa-miR-3913-3p, hsa-miR-141-3p, hsa-miR-874-3p, hsa-miR-1246, hsa-miR-514a-5p, hsa-miR-5009-5p, hsa-miR-3686, hsa-miR-3681-3p, hsa-miR-374b-3p, hsa-miR-30d-5p, hsa-miR-4514, hsa-miR-5589-3p, hsa-miR-204-3p, hsa-miR-4674, hsa-miR-615-5p, hsa-miR-892a, hsa-miR-4318, hsa-miR-3189-3p, hsa-miR-6515-3p, hsa-miR-3124-3p, hsa-miR-6086, hsa-miR-2467-5p, hsa-miR-3611, hsa-miR-497-3p, hsa-miR-5591-3p,
hsa-miR-602, hsa-miR-99b-5p, hsa-miR-655-3p, hsa-miR-6765-3p, hsa-miR-519d-3p, hsa-miR-3147, hsa-miR-4796-3p, hsa-miR-3654, hsa-miR-6732-5p, hsa-miR-4646-5p, hsa-miR-3691-3p, hsa-miR-3940-3p, hsa-miR-1260b, hsa-miR-607, hsa-miR-135b-3p, hsa-miR-3622a-5p, hsa-miR-3659, hsa-miR-6873-3p, hsa-miR-197-3p, hsa-miR-6777-5p, hsa-miR-1288-5p, hsa-miR-1207-3p, hsa-miR-6846-5p, hsa-miR-606, hsa-miR-4723-3p,
hsa-miR-1255a, hsa-miR-2114-3p, hsa-miR-4540, hsa-miR-219a-2-3p, hsa-miR-369-5p, hsa-miR-4685-5p, hsa-miR-520f-5p, hsa-miR-5583-5p, hsa-miR-23a-3p, hsa-miR-4763-3p, hsa-miR-532-3p, hsa-miR-4680-5p, hsa-miR-3150a-3p, hsa-miR-3928-5p, hsa-miR-875-3p, hsa-miR-4662a-3p, hsa-miR-6515-5p, hsa-miR-548h-5p, hsa-miR-8075, hsa-miR-519a-5p, hsa-miR-1225-5p, hsa-miR-3117-5p, hsa-miR-6746-3p, hsa-miR-548ad-5p, hsa-miR-652-5p,
hsa-miR-16-5p, hsa-miR-4738-5p, hsa-miR-3682-3p, hsa-miR-7156-3p, hsa-miR-450b-3p, hsa-miR-1234-3p, hsa-miR-6872-5p, hsa-miR-3672, hsa-miR-4756-5p, hsa-miR-6833-3p, hsa-miR-4783-3p, hsa-miR-6831-5p, hsa-miR-4462, hsa-miR-6828-3p, hsa-miR-1538, hsa-let-7d-5p, hsa-miR-219a-1-3p, hsa-miR-4292, hsa-miR-486-5p, hsa-miR-6715b-5p, hsa-miR-3925-3p, hsa-miR-921, hsa-miR-2861, hsa-miR-4776-5p, hsa-miR-140-5p,
hsa-miR-6868-3p, hsa-miR-758-5p, hsa-miR-888-5p, hsa-miR-216b-3p, hsa-miR-4712-5p, hsa-miR-934, hsa-miR-4743-3p, hsa-miR-1249-3p, hsa-miR-1972, hsa-miR-4729, hsa-miR-378c, hsa-miR-4687-3p, hsa-miR-371b-3p, hsa-miR-6079, hsa-miR-204-5p, hsa-miR-520d-3p, hsa-miR-3692-5p, hsa-miR-200b-3p, hsa-miR-3184-5p, hsa-miR-340-3p, hsa-miR-6788-5p, hsa-miR-1537-3p, hsa-miR-4325, hsa-miR-542-3p, hsa-miR-3150b-3p,
hsa-miR-6824-5p, hsa-miR-766-5p, hsa-miR-3675-5p, hsa-miR-7156-5p, hsa-miR-199b-3p, hsa-miR-6890-3p, hsa-miR-1306-3p, hsa-miR-3646, hsa-miR-6794-3p, hsa-miR-6749-5p, hsa-miR-1228-5p, hsa-miR-196a-5p, hsa-miR-4708-3p, hsa-miR-6784-3p, hsa-miR-5088-3p, hsa-miR-181b-5p, hsa-miR-6507-3p, hsa-miR-3129-3p, hsa-miR-1277-5p, hsa-miR-122-5p, hsa-miR-4731-5p, hsa-miR-6734-5p, hsa-miR-1914-3p, hsa-miR-559, hsa-miR-5091,
hsa-miR-4283, hsa-miR-18a-3p, hsa-miR-202-5p, hsa-miR-28-3p, hsa-miR-550b-2-5p, hsa-miR-4505, hsa-miR-4501, hsa-miR-4265, hsa-miR-4513, hsa-miR-4314, hsa-miR-6124, hsa-miR-3145-5p, hsa-miR-4671-3p, hsa-miR-103a-2-5p, hsa-miR-4663, hsa-miR-503-3p, hsa-miR-378j, hsa-miR-1297, hsa-miR-7154-3p, hsa-miR-6804-5p, hsa-miR-320e, hsa-miR-6503-5p, hsa-miR-590-5p, hsa-miR-6848-3p, hsa-miR-493-3p,
hsa-miR-6734-3p, hsa-miR-885-3p, hsa-miR-6762-3p, hsa-miR-4735-5p, hsa-miR-4453, hsa-miR-4497, hsa-miR-141-5p, hsa-miR-378i, hsa-miR-187-5p, hsa-miR-8088, hsa-miR-6869-5p, hsa-miR-3649, hsa-miR-6761-5p, hsa-miR-4666a-3p, hsa-miR-5002-3p, hsa-miR-3689e, hsa-miR-6889-3p, hsa-miR-4999-5p, hsa-miR-3960, hsa-miR-4774-3p, hsa-miR-219b-3p, hsa-miR-3125, hsa-miR-8084, hsa-miR-760, hsa-miR-4694-5p,
hsa-miR-374a-5p, hsa-miR-3157-3p, hsa-miR-708-5p, hsa-miR-3187-5p, hsa-miR-4498, hsa-miR-7153-3p, hsa-miR-4321, hsa-miR-4713-3p, hsa-miR-6750-5p, hsa-miR-6089, hsa-miR-183-3p, hsa-miR-548an, hsa-miR-670-3p, hsa-miR-943, hsa-miR-6499-3p, hsa-miR-502-5p, hsa-miR-6769a-5p, hsa-miR-125a-5p, hsa-miR-4786-5p, hsa-miR-3148, hsa-miR-34a-5p, hsa-miR-6794-5p, hsa-miR-10b-5p, hsa-miR-6888-3p, hsa-miR-4789-5p,
hsa-miR-516a-5p, hsa-miR-489-5p, hsa-miR-583, hsa-miR-3152-3p, hsa-miR-6839-5p, hsa-miR-575, hsa-miR-421, hsa-miR-25-5p, hsa-miR-5591-5p, hsa-miR-4659a-3p, hsa-miR-518d-3p, hsa-miR-6508-3p, hsa-miR-3942-5p, hsa-miR-300, hsa-miR-569, hsa-miR-589-5p, hsa-miR-548ae-5p, hsa-miR-125b-5p, hsa-miR-656-5p, hsa-miR-8081, hsa-miR-512-3p, hsa-miR-6864-3p, hsa-miR-320d, hsa-miR-4671-5p, hsa-miR-4456,
hsa-miR-6861-3p, hsa-miR-7159-5p, hsa-miR-6826-3p, hsa-miR-4738-3p, hsa-miR-3679-5p, hsa-miR-490-5p, hsa-miR-5580-3p, hsa-miR-3180-5p, hsa-miR-617, hsa-miR-3682-5p, hsa-miR-6861-5p, hsa-miR-500a-5p, hsa-miR-2117, hsa-miR-4724-5p, hsa-miR-4732-5p, hsa-miR-5701, hsa-miR-1238-3p, hsa-miR-4482-3p, hsa-miR-4489, hsa-miR-567, hsa-miR-6786-3p, hsa-miR-544b, hsa-miR-6887-3p, hsa-miR-4715-5p, hsa-miR-635
